Organism: Homo sapiens
Source: Gene Ontology annotations
Aspect: biological process
Evidence codes: IEA electronic annotation; ISS sequence or structural similarity

Genes annotated directly (2):
- ITGB1 (integrin subunit beta 1): acts upstream of or within, ISS (occurs in brain gray matter; occurs in astrocyte)
- SLC17A8 (solute carrier family 17 member 8): involved in, ISS; IEA

GO term: positive regulation of glutamate uptake involved in transmission of nerve impulse
Any process that activates, maintains or increases the frequency, rate or extent of the directed movement of L-glutamate into a neuron or glial cell.
Identifier: GO:0051951
Synonyms: positive regulation of glutamate reuptake; positive regulation of glutamate uptake involved in conduction of nerve impulse; up regulation of glutamate uptake during transmission of nerve impulse; up-regulation of glutamate uptake during transmission of nerve impulse; upregulation of glutamate uptake during transmission of nerve impulse
Parent terms: is a positive regulation of L-glutamate import across plasma membrane; is a positive regulation of neurotransmitter uptake; is a regulation of glutamate uptake involved in transmission of nerve impulse
Regulates: positively regulates glutamate reuptake
